GO term: wax biosynthetic process
Species: Sus scrofa
Database: Gene Ontology annotations
Description: The chemical reactions and pathways resulting in the formation of wax, which includes C16 and C18 fatty acids.
Identifier: GO:0010025
Synonyms: wax anabolism; wax biosynthesis; wax formation; wax synthesis
Parent terms: is a wax metabolic process; is a fatty acid derivative biosynthetic process
Aspect: biological process
Evidence codes: IEA electronic annotation

Genes annotated directly (2):
- FAR1 (fatty acyl-CoA reductase 1): involved in, IEA
- FAR2 (fatty acyl-CoA reductase 2): involved in, IEA
